ASJR
Caenorhabditis elegans, Alliance of Genome Resources curated wild-type expression

one member of Amphid neurons, single ciliated endings, probably chemo-sensory; project into ring via commissure from ventral ganglion, make diverse synaptic connections in ring neuropil

Identifier: WBbt:0003885
Parent terms: is a lateral ganglion right neuron; is a ASJ; is a head neuron; is a embryonic cell; part of amphid right sensillum

Genes expressed here (142):
- add-1 (Adducin-related protein 1;Class II aldolase/adducin N-terminal domain-containing protein): (Nematoda Life Stage, in situ reporter) PMID:22307086
- age-1 (Phosphatidylinositol 3-kinase age-1): (Nematoda Life Stage, in situ reporter) PMID:22701676
- amx-1 (Lysine-specific histone demethylase 1B homolog): (Nematoda Life Stage, in situ reporter) PMID:28108553
- arr-1 (Beta-arrestin arr-1): (Nematoda Life Stage, in situ reporter) PMID:15878875
- arrd-17 (Arrestin domain-containing protein 17): (Nematoda Life Stage, in situ reporter) PMID:22300764
- arrd-4 (Arrestin C-terminal-like domain-containing protein): (Nematoda Life Stage, in situ reporter) PMID:15693946; (Nematoda Life Stage, in situ reporter) PMID:33378642
- C33A12.4 (TFIP11): (Nematoda Life Stage, in situ reporter) PMID:15693946
- C39D10.5 ('chromo' domain containing protein): (Nematoda Life Stage, in situ reporter) PMID:19875417
- cank-26 (Cilia- and flagella-associated protein 157): (Nematoda Life Stage, in situ reporter) PMID:15693946
- ceh-100 (Homeobox domain-containing protein): (L4 larva Ce, expression assay) PMID:32814896
- ceh-13 (Homeobox protein ceh-13): (Nematoda Life Stage, in situ reporter) PMID:23305862
- ceh-21 (Homeobox protein ceh-21): (L4 larva Ce, in situ reporter) PMID:32814896
- ceh-30 (Homeobox protein ceh-30): (L4 larva Ce, in situ reporter) PMID:32814896
- ceh-38 (Homeobox protein ceh-38;One cut domain family member): (L4 larva Ce, in situ reporter) PMID:32814896
- ceh-39 (Homeobox protein ceh-39): (L4 larva Ce, in situ reporter) PMID:32814896
- ceh-41 (Homeobox domain-containing protein): (L4 larva Ce, in situ reporter) PMID:32814896
- ceh-43 (Homeobox domain-containing protein;Homeobox protein ceh-43): (L4 larva Ce, in situ reporter) PMID:32814896
- ceh-44 (Homeobox protein cut-like ceh-44): (L4 larva Ce, expression assay) PMID:32814896
- ceh-48 (One cut domain family member): (L4 larva Ce, in situ reporter) PMID:32814896
- ceh-57 (Homeobox domain-containing protein): (L4 larva Ce, in situ reporter) PMID:32814896
- ceh-58 (Homeobox domain-containing protein): (L4 larva Ce, expression assay) PMID:32814896
- ceh-74 (Homeobox domain-containing protein): (L4 larva Ce, in situ reporter) PMID:32814896
- ceh-79 (Homeobox domain-containing protein): (L4 larva Ce, in situ reporter) PMID:32814896
- ceh-82 (Homeobox domain-containing protein): (L4 larva Ce, in situ reporter) PMID:32814896
- ceh-88 (Homeobox domain-containing protein): (L4 larva Ce, in situ reporter) PMID:32814896
- ceh-89 (Homeodomain-only protein): (L4 larva Ce, expression assay) PMID:32814896
- ceh-9 (Homeobox protein ceh-9): (Nematoda Life Stage, in situ reporter) PMID:33378642; (L4 larva Ce, in situ reporter) PMID:32814896
- che-3 (Cytoplasmic dynein 2 heavy chain 1): (Nematoda Life Stage, in situ reporter) PMID:10790327
- cho-1 (High-affinity choline transporter 1): (Nematoda Life Stage, in situ reporter) PMID:26705699
- clc-6 (Clc-like protein): (Nematoda Life Stage, in situ reporter) PMID:15693946
- clhm-1 (Calcium homeostasis modulator protein): (Nematoda Life Stage, in situ reporter) PMID:23884934
- cng-2 (Cyclic nucleotide-binding domain-containing protein): (Nematoda Life Stage, in situ reporter) PMID:23886944
- cog-1 (Homeobox domain-containing protein): (Nematoda Life Stage, in situ reporter) PMID:12482710; (L4 larva Ce, in situ reporter) PMID:32814896
- daf-11 (Receptor-type guanylate cyclase daf-11;guanylate cyclase): (Nematoda Life Stage, in situ reporter) PMID:10790386; (Nematoda Life Stage, in situ reporter) PMID:32193370
- daf-25 (Dauer abnormal formation protein 25): (Nematoda Life Stage, in situ reporter) PMID:21124868
- daf-28 (uncharacterized protein): (Nematoda Life Stage, in situ reporter) PMID:25128585; (Nematoda Life Stage, in situ reporter) PMID:23843615; 1 more
- daf-7 (Dauer larva development regulatory growth factor daf-7): (Nematoda Life Stage, in situ reporter) PMID:28107363; (adult male Ce, RNA in situ) PMID:28117661
- dyf-11 (TRAF3-interacting protein 1): (Nematoda Life Stage, in situ reporter) PMID:15693946
- dyf-2 (WD repeat-containing protein dyf-2): (Nematoda Life Stage, in situ reporter) PMID:16957054
- dyf-3 (Clusterin-associated protein 1 homolog): (Nematoda Life Stage, in situ reporter) PMID:15713455
- EGAP5.1 (Neuropeptide-Like Protein): (Nematoda Life Stage, in situ reporter) PMID:19875417
- egl-43 (Zinc finger protein egl-43): (Nematoda Life Stage, immunohistochemistry) PMID:10049362
- flp-21 (GLGPRPLRF-amide): (Nematoda Life Stage, in situ reporter) PMID:19349961; (Nematoda Life Stage, in situ reporter) PMID:28143932
- gcy-12 (Receptor-type guanylate cyclase gcy-12): (Nematoda Life Stage, in situ reporter) PMID:26434723
- gcy-27 (Receptor-type guanylate cyclase gcy-27): (Nematoda Life Stage, in situ reporter) PMID:33378642; (Nematoda Life Stage, in situ reporter) PMID:16547101
- gon-1 (A disintegrin and metalloproteinase with thrombospondin motifs gon-1;Peptidase M12B domain-containing protein): (Nematoda Life Stage, in situ reporter) PMID:26218657
- gpa-1 (Guanine nucleotide-binding protein alpha-1 subunit): (Nematoda Life Stage, in situ reporter) PMID:10192394; (Nematoda Life Stage, in situ reporter) PMID:33378642
- gpa-10 (Guanine nucleotide-binding protein alpha-10 subunit): (Nematoda Life Stage, in situ reporter) PMID:10192394
- gpa-14 (Guanine nucleotide-binding protein alpha-14 subunit): (Nematoda Life Stage, in situ reporter) PMID:10192394
- gpa-3 (Guanine nucleotide-binding protein alpha-3 subunit): (Nematoda Life Stage, in situ reporter) PMID:33378642; (Nematoda Life Stage, in situ reporter) PMID:9055081
- gpa-9 (Guanine nucleotide-binding protein alpha-9 subunit): (Nematoda Life Stage, in situ reporter) PMID:10192394
- gpc-1 (Guanine nucleotide-binding protein subunit gamma): (Nematoda Life Stage, in situ reporter) PMID:33378642; (Nematoda Life Stage, in situ reporter) PMID:11867526
- ift-81 (Intraflagellar transport protein 81 homolog): (Nematoda Life Stage, in situ reporter) PMID:17535250
- ins-1 (Insulin-like peptide INSL5): (Nematoda Life Stage, in situ reporter) PMID:17079685; (Nematoda Life Stage, in situ reporter) PMID:16950159; 2 more
- ins-3 (putative insulin-like peptide beta-type 3): (Nematoda Life Stage, in situ reporter) PMID:25128585; (Nematoda Life Stage, in situ reporter) PMID:19875417
- ins-32 (INSulin related): (Nematoda Life Stage, in situ reporter) PMID:19875417
- ins-39 (INSulin related): (Nematoda Life Stage, expression assay) PMID:38769103
- ins-4 (putative insulin-like peptide beta-type 1): (Nematoda Life Stage, in situ reporter) PMID:19875417; (Nematoda Life Stage, in situ reporter) PMID:25128585; 1 more
- ins-6 (putative insulin-like peptide beta-type 5): (Nematoda Life Stage, in situ reporter) PMID:21343369; (Nematoda Life Stage, in situ reporter) PMID:37975568
- ins-9 (INSulin related): (Nematoda Life Stage, in situ reporter) PMID:11274053
- jbts-14 (Transmembrane protein 237 homolog): (Nematoda Life Stage, in situ reporter) PMID:15693946
- K07C11.10 (BBSome-interacting protein 1): (Nematoda Life Stage, in situ reporter) PMID:15693946
- kin-29 (Serine/threonine-protein kinase kin-29): (Nematoda Life Stage, in situ reporter) PMID:11832225
- lgc-41 (Ligand-Gated ion Channel): (Nematoda Life Stage, in situ reporter) PMID:36413500
- lin-29 (C2H2-type domain-containing protein;Zinc finger transcription factor lin-29): (L4 larva Ce, expression assay) PMID:30599092; (adult Ce, expression assay) PMID:30599092
- lin-41 (Protein lin-41): (Nematoda Life Stage, expression assay) PMID:35622497
- maph-9 (Protein maph-9): (Nematoda Life Stage, in situ reporter) PMID:15693946
- mapk-15 (Mitogen-activated protein kinase 15): (Nematoda Life Stage, in situ reporter) PMID:28745435
- memo-1 (Protein MEMO1;Protein memo-1 homolog): (L4 larva Ce, in situ reporter) PMID:28085666
- mks-5 (Protein fantom): (Nematoda Life Stage, in situ reporter) PMID:21689635
- ncam-1 (NCAM (neural cell adhesion molecule) homolog): (Nematoda Life Stage, in situ reporter) PMID:19341471
- nhr-67 (Nuclear hormone receptor family member nhr-67): (Nematoda Life Stage, in situ reporter) PMID:19641012
- nlp-3 (Neuropeptide-Like Protein): (Nematoda Life Stage, in situ reporter) PMID:30677018; (Nematoda Life Stage, in situ reporter) PMID:11717458
- nphp-1 (Nephrocystin-1-like protein): (Nematoda Life Stage, in situ reporter) PMID:15693946
- nphp-4 (uncharacterized protein): (Nematoda Life Stage, in situ reporter) PMID:15693946
- npr-15 (Neuropeptide receptor 15): (Nematoda Life Stage, in situ reporter) PMID:22124329
- npr-5 (G-protein coupled receptors family 1 profile domain-containing protein): (Nematoda Life Stage, in situ reporter) PMID:19356718
- nssp-62 (Neuropeptide-Like Protein): (Nematoda Life Stage, in situ reporter) PMID:19875417
- nsy-7 (Transcription factor nsy-7): (L4 larva Ce, in situ reporter) PMID:32814896
- odr-4 (Odorant response abnormal protein 4): (Nematoda Life Stage, in situ reporter) PMID:24603482; (Nematoda Life Stage, in situ reporter) PMID:9590179
- odr-8 (Ufm1-specific protease): (Nematoda Life Stage, in situ reporter) PMID:24603482
- osm-3 (Osmotic avoidance abnormal protein 3): (Nematoda Life Stage, in situ reporter) PMID:7714894
- osm-6 (Intraflagellar transport protein 52 C-terminal domain-containing protein): (Nematoda Life Stage, in situ reporter) PMID:9475731
- osm-9 (Ion transport domain-containing protein): (Nematoda Life Stage, in situ reporter) PMID:9334401
- pdfr-1 (Calcitonin receptor-like protein 1): (Nematoda Life Stage, RNA in situ) PMID:30024377
- peli-1 (Protein pellino): (Nematoda Life Stage, in situ reporter) PMID:21908398
- pnc-1 (nicotinamidase): (Nematoda Life Stage, in situ reporter) PMID:24753121
- R102.2 (DUF4440 domain-containing protein): (Nematoda Life Stage, in situ reporter) PMID:15693946
- rgs-3 (RGS domain-containing protein;Regulator of G-protein signaling rgs-3): (Nematoda Life Stage, in situ reporter) PMID:17196529
- selt-1.1 (Thioredoxin reductase-like selenoprotein T homolog selt-1.1): (all stages Ce, in situ reporter) PMID:28347729
- sptf-1 (Specificity protein transcription factor 1): (Nematoda Life Stage, in situ reporter) PMID:25769980
- sra-12 (Serpentine receptor class alpha-12): (Nematoda Life Stage, in situ reporter) PMID:33378642
- sra-13 (Serpentine receptor class alpha-13): (Nematoda Life Stage, in situ reporter) PMID:29293491
- sra-14 (G protein-coupled receptor): (Nematoda Life Stage, in situ reporter) PMID:29293491
- sra-39 (Serpentine receptor class alpha-39): (Nematoda Life Stage, in situ reporter) PMID:15618405
- srab-13 (Serpentine Receptor, class AB (Class A-like)): (Nematoda Life Stage, in situ reporter) PMID:29293491
- srab-20 (Serpentine Receptor, class AB (Class A-like)): (Nematoda Life Stage, in situ reporter) PMID:33378642
- srab-8 (Serpentine Receptor, class AB (Class A-like)): (Nematoda Life Stage, in situ reporter) PMID:29293491
- srab-9 (Serpentine Receptor, class AB (Class A-like)): (Nematoda Life Stage, in situ reporter) PMID:29293491
- srb-17 (Serpentine receptor class beta-17): (Nematoda Life Stage, in situ reporter) PMID:29293491
- srbc-7 (Serpentine Receptor, class BC (Class B-like)): (Nematoda Life Stage, in situ reporter) PMID:29293491
- sre-1 (Serpentine receptor class epsilon-1): (Nematoda Life Stage, in situ reporter) PMID:7585938
- sre-43 (Serpentine Receptor, class E (Epsilon)): (Nematoda Life Stage, in situ reporter) PMID:29293491
- srg-14 (Serpentine receptor class gamma-14): (Nematoda Life Stage, in situ reporter) PMID:29293491
- srg-31 (Serpentine receptor class gamma-31): (Nematoda Life Stage, in situ reporter) PMID:29293491
- srh-10 (Serpentine Receptor, class H): (Nematoda Life Stage, in situ reporter) PMID:24782565
- srh-100 (Serpentine Receptor, class H): (Nematoda Life Stage, in situ reporter) PMID:29293491
- srh-11 (Serpentine Receptor, class H): (Nematoda Life Stage, in situ reporter) PMID:29293491
- srh-127 (Serpentine Receptor, class H): (Nematoda Life Stage, in situ reporter) PMID:29293491
- srh-201 (Serpentine Receptor, class H): (Nematoda Life Stage, in situ reporter) PMID:29293491
- srh-28 (Serpentine Receptor, class H): (Nematoda Life Stage, in situ reporter) PMID:29293491
- srh-56 (Serpentine Receptor, class H): (Nematoda Life Stage, in situ reporter) PMID:32315298
- srh-62 (Serpentine Receptor, class H): (Nematoda Life Stage, in situ reporter) PMID:29293491
- sri-26 (Serpentine Receptor, class I): (Nematoda Life Stage, in situ reporter) PMID:29293491
- srj-4 (Serpentine Receptor, class J): (Nematoda Life Stage, in situ reporter) PMID:29293491
- srm-1 (Serpentine Receptor, class M): (Nematoda Life Stage, in situ reporter) PMID:29293491
- srm-2 (Serpentine Receptor, class T): (Nematoda Life Stage, in situ reporter) PMID:29293491
- srm-6 (G_PROTEIN_RECEP_F1_2 domain-containing protein;Serpentine Receptor, class M): (Nematoda Life Stage, in situ reporter) PMID:29293491
- srt-20 (Serpentine Receptor, class T): (Nematoda Life Stage, in situ reporter) PMID:29293491
- sru-12 (Serpentine Receptor, class U): (Nematoda Life Stage, in situ reporter) PMID:29293491
- sru-30 (Serpentine Receptor, class U): (Nematoda Life Stage, in situ reporter) PMID:29293491
- sru-48 (Serpentine Receptor, class T): (Nematoda Life Stage, in situ reporter) PMID:29293491
- srv-12 (G_PROTEIN_RECEP_F1_2 domain-containing protein): (Nematoda Life Stage, in situ reporter) PMID:29293491
- srv-21 (G-protein coupled receptors family 1 profile domain-containing protein): (Nematoda Life Stage, in situ reporter) PMID:29293491
- srv-5 (Serpentine receptor class gamma): (Nematoda Life Stage, in situ reporter) PMID:29293491
- srx-14 (7TM GPCR serpentine receptor class x (Srx) domain-containing protein): (Nematoda Life Stage, in situ reporter) PMID:29293491
- srx-44 (7TM GPCR serpentine receptor class x (Srx) domain-containing protein): (Nematoda Life Stage, in situ reporter) PMID:29293491
- srz-24 (Serpentine Receptor, class Z): (Nematoda Life Stage, in situ reporter) PMID:29293491
- ssu-1 (Sulfotransferase ssu-1): (Nematoda Life Stage, in situ reporter) PMID:16973616; (Nematoda Life Stage, in situ reporter) PMID:25769980
- str-102 (Serpentine receptor class r-10): (Nematoda Life Stage, in situ reporter) PMID:29293491
- tax-2 (Cyclic nucleotide-binding domain-containing protein): (Nematoda Life Stage, in situ reporter) PMID:8893026
- tax-4 (Cyclic nucleotide-gated channel): (Nematoda Life Stage, in situ reporter) PMID:8893027
- tbb-4 (Tubulin beta-4 chain): (Nematoda Life Stage, in situ reporter) PMID:20421600
- tbx-2 (T-box protein 2): (Nematoda Life Stage, immunohistochemistry) PMID:14750151
- trx-1 (Thioredoxin-1): (Nematoda Life Stage, in situ reporter) PMID:30953965; (Nematoda Life Stage, in situ reporter) PMID:25769980; 1 more
- ttx-7 (Inositol monophosphatase ttx-7): (Nematoda Life Stage, in situ reporter) PMID:17158747
- tub-1 (Tubby protein homolog 1): (Nematoda Life Stage, in situ reporter) PMID:16054097
- unc-103 (Cyclic nucleotide-binding domain-containing protein;Potassium voltage-gated channel unc-103): (Nematoda Life Stage, in situ reporter) PMID:12684455
- unc-17 (Vesicular acetylcholine transporter unc-17): (Nematoda Life Stage, in situ reporter) PMID:26705699
- wrk-1 (Ig-like domain-containing protein): (Nematoda Life Stage, in situ reporter) PMID:19341471
- Y55D5A.1 (Mediator complex subunit 8): (Nematoda Life Stage, in situ reporter) PMID:15693946
- zfh-2 (Zinc Finger and Homeobox;Zinc finger homeobox protein 4;Zinc finger protein): (L4 larva Ce, expression assay) PMID:32814896
